Organism: Mus musculus
Source: Mouse Genome Informatics, Mammalian Phenotype annotations of single-gene genotypes
Further genes annotated only to more specific terms: 389

Genes whose perturbation gives this phenotype (29):
- Alms1 (ALMS1, centrosome and basal body associated): Alms1<m3Btlr>/Alms1<m3Btlr>
- Anxa7 (annexin A7): Anxa7<tm1Pll>/Anxa7<+> PMID:14608035
- Arnt2 (aryl hydrocarbon receptor nuclear translocator 2): Arnt2<em1Btlr>/Arnt2<em1Btlr> PMID:30563851
- Cdkn1b (cyclin dependent kinase inhibitor 1B): Cdkn1b<tm1Kin>/Cdkn1b<tm1Kin> PMID:8646779; Cdkn1b<tm3Jro>/Cdkn1b<tm3Jro> PMID:16391232; Cdkn1b<tm3Jro>/Cdkn1b<+> PMID:16391232; 2 more
- Cdkn2c (cyclin dependent kinase inhibitor 2C): Cdkn2c<tm1Bbd>/Cdkn2c<tm1Bbd> PMID:10880462; Cdkn2c<tm1Yxi>/Cdkn2c<tm1Yxi> PMID:9744866
- Col1a1 (collagen, type I, alpha 1): Col1a1<tm1(tetO-Lin28a)Gqda>/Col1a1<+> PMID:20512147
- Ddi2 (DNA-damage inducible protein 2): Rsc1a1<tm1Koep>/Rsc1a1<tm1Koep> PMID:15601832
- Dmd (dystrophin, muscular dystrophy): Dmd<mdx>/Dmd<mdx> PMID:26566673
- Dnm1l (dynamin 1-like): Dnm1l<Py>/Dnm1l<+> PMID:20585624
- Esr1 (estrogen receptor 1 (alpha)): Esr1<tm1Geog>/Esr1<tm1Geog> PMID:18339713
- Fcrl2 (Fc receptor like 2): Fcrl2<tm1Lex>/Fcrl2<tm1Lex>
- Gena323: Gena323/Gena323<+>
- Gpc3 (glypican 3): Gpc3<tm1Snd>/Y PMID:10964473; Gpc3<tm1Snd>/Gpc3<+> PMID:10964473; Gpc3<Gt(Ex136)Byg>/Y PMID:10964473; 1 more
- gro45: gro45/gro45 PMID:12955145
- Igf2r (insulin-like growth factor 2 receptor): Igf2r<tm1.1(IGF2R)Arte>/Igf2r<+> PMID:23468951
- Lepr (leptin receptor): Lepr<db-9J>/Lepr<db-9J>
- Mc4r (melanocortin 4 receptor): Mc4r<tm1Dhu>/Mc4r<tm1Dhu> PMID:9019399
- Mstn (myostatin): Mstn<tm1Sjl>/Mstn<tm1Sjl> PMID:9139826
- Ptch1 (patched 1): Ptch1<tm1Mps>/Ptch1<+> PMID:9262482; Ptch1<tm1Zim>/Ptch1<+> PMID:9585239; Ptch1<dl>/Ptch1<dl> PMID:23897749
- Ptpn3 (protein tyrosine phosphatase, non-receptor type 3): Ptpn3<tm1Rhvh>/Ptpn3<tm1Rhvh> PMID:17921143
- Rras2 (RAS oncogene related 2): Rras2<Gt(OST47398)Lex>/Rras2<Gt(OST47398)Lex>
- Sgcb (sarcoglycan, beta (dystrophin-associated glycoprotein)): Sgcb<tm1Oza>/Sgcb<tm1Oza> PMID:10441321
- Smg1 (SMG1 nonsense mediated mRNA decay associated PI3K related kinase): Smg1<Gt(AG0297)Wtsi>/Smg1<+> PMID:23277562
- Snrpn (small nuclear ribonucleoprotein N): Snrpn<tm1Rsnk>/Snrpn<+> PMID:16368707
- Spin4 (spindlin family, member 4): Spin4<em1Jbn>/Y PMID:36927955; Spin4<em2Jbn>/Y PMID:36927955
- Sptbn1 (spectrin beta, non-erythrocytic 1): Sptbn1<tm1Mish>/Sptbn1<+> PMID:20739274
- Tmem182 (transmembrane protein 182): Tmem182<em1Cya>/Tmem182<em1Cya> PMID:34427057
- Trpc1 (transient receptor potential cation channel, subfamily C, member 1): Trpc1<tm1Lbi>/Trpc1<tm1Lbi> PMID:17647013
- Txndc2 (thioredoxin domain containing 2 (spermatozoa)): Txndc2<tm1Lex>/Txndc2<tm1Lex>

Phenotype: increased body size
larger than average body weight, height and/or length of an organism compared to controls
Identifier: MP:0001264
Synonyms: increased size; large body size
Parent terms: is a abnormal body size
Child terms with annotated genes: increased body length (71); increased body weight (370)
